Gene set: GOBP_POSITIVE_REGULATION_OF_PROTEIN_LOCALIZATION_TO_MEMBRANE
Species: Mus musculus
Database: MSigDB 2026.2.Mm, GO biological process
Description: positive regulation of protein localization to membrane
Exact source: GO:1905477

Members (101):
Ephb2, Egfr, Itga3, Zdhhc5, Pkp1, Grip1, Kcnj11, Nrxn1, Prkn, Lama1, Dlg4, Pick1, Stx4a, Pdpk1, Nlgn2, Agr2, Ramp3, Nsf, Prkaca, Git1, Tnf, Epha3, Nkd2, Itgb1, Stx3,
Cd81, Sptbn1, Acsl3, Grip2, Atp2c1, Commd1, Prkci, Pls1, Lyn, Ssh1, Ptn, Ephb1, Efcab7, Ppfia1, Dsg1c, Tnfaip6, Epha2, Stac, Prnp, Atp2b4, Mesd, Kif5b, Musk, Dsg1b, Cd36,
Cnpy4, Snx27, Rhog, Ap2b1, Clasp2, Arf6, Lamc1, Dlg1, Cib1, Slc5a3, Vil1, Necab2, Lrp1, Sqstm1, Ezr, Trem2, Dpp6, Rab11a, Gper1, Pgrmc1, Sorbs1, Pik3ca, Rangrf, Myo5a, Zdhhc2,
Cacng2, Wnt3a, Dag1, Stac3, Agrn, Arhgef16, Dsg3, Wnk3, Dpp10, Rab11fip2, Actr3, Akap5, Akt1, Stac2, Ptpn9, Ppp1r9b, Dsg1a, Lgals3, Cln3, Rack1, Rer1, Lamb1, Cnst, Myo5b, Clip3,
Lrp4
